Organism: Gallus gallus
Source: Gene Ontology annotations
Aspect: molecular function
Evidence codes: IBA biological aspect of ancestor; IDA direct assay; IEA electronic annotation

Genes annotated directly (4):
- CNTFR: contributes to, IBA; IEA | enables, IDA PMID:7671828; IEA
- IL6R (interleukin 6 receptor): contributes to, IEA
- IL6ST (interleukin 6 signal transducer): enables, IEA
- LIFR (LIF receptor subunit alpha): contributes to, IEA

GO term: ciliary neurotrophic factor receptor activity
Combining with ciliary neurotrophic factor (CNTF) and transmitting the signal from one side of the membrane to the other to initiate a change in cell activity.
Identifier: GO:0004897
Synonyms: CNTF receptor activity
Parent terms: is a cytokine receptor activity
Child terms with annotated genes: leukemia inhibitory factor receptor activity (2)
